Organism: Homo sapiens
Source: Enrichr library Jensen DISEASES
Set type: genes associated with a disease
Resource: http://diseases.jensenlab.org/

Genes (9):
- CD4 (CD4 molecule)
- CD40LG (CD40 ligand)
- CD79A (CD79a molecule)
- DHRS2 (dehydrogenase/reductase 2)
- F2 (coagulation factor II, thrombin)
- F8 (coagulation factor VIII)
- FHL2 (four and a half LIM domains 2)
- HBE1 (hemoglobin subunit epsilon 1)
- SEM1 (SEM1 26S proteasome subunit)

Gene set: Hepatitis A
